Organism: Homo sapiens
Source: Enrichr library Rare Diseases GeneRIF Gene Lists
Set type: genes associated with a disease
Resource: https://www.ncbi.nlm.nih.gov/gene/about-generif

Genes (30):
IDH2, IGF2BP3, MIR30A, BAG3, IDH1, SDHB, ERG, MATN3, HMGA2, SOST, ADAM28, TERT, CTNNB1, IHH, AURKA, RUNX2, SP7, SOX9, SDHC, AGER, STAT3, PTPN11, ZBTB7A, SOX4, AMACR,
PTH1R, GADD45B, BCL2L1, AURKB, NCAM1

Gene set: Chondroma
